bent spindle during meiosis I
Schizosaccharomyces pombe, PomBase single-locus phenotype annotations

A spindle phenotype in which the meiotic spindle is not straight, but instead forms an angle where microtubules from opposite poles interdigitate, during meiosis I.

Identifier: FYPO:0007101
Synonyms: bent bipolar spindle during meiosis I; bent meiotic spindle during meiosis I; bent spindle during first meiotic nuclear division; V-shaped bipolar spindle during meiosis I
Parent terms: is a abnormal meiotic spindle; is a abnormal spindle morphology

Genes whose perturbation gives this phenotype (2):
- fbh1 (DNA helicase I, ubiquitin ligase F-box adaptor Fbh1): fbh1-D485N (amino_acid_mutation, Not assayed or wild type, microscopy) PMID:22292001; fbh1-P15A,L26A (amino_acid_mutation, Not assayed or wild type, microscopy) PMID:22292001; fbh1delta (deletion, microscopy) PMID:22292001
- skp1 (SCF ubiquitin ligase complex subunit Skp1): skp1-A7 (amino_acid_mutation, Not assayed or wild type, microscopy) PMID:22292001
